insulin-like growth factor ternary complex
Homo sapiens, miEAA, miRPathDB GO Cellular component mature

microRNAs (5):
- hsa-miR-130b-3p
- hsa-miR-297
- hsa-miR-4773
- hsa-miR-567
- hsa-miR-7977
